# skeletal system development

Organism: Canis lupus familiaris
Source: Gene Ontology annotations
Aspect: biological process
Evidence codes: IBA biological aspect of ancestor; IEA electronic annotation; ISS sequence or structural similarity

The process whose specific outcome is the progression of the skeleton over time, from its formation to the mature structure. The skeleton is the bony framework of the body in vertebrates (endoskeleton) or the hard outer envelope of insects (exoskeleton or dermoskeleton).

Genes annotated directly (1):
- SOX9 (SRY-box transcription factor 9): involved in, ISS

Genes annotated directly: involved in, IEA (11):
NKX3-2, MATN3, TRPS1, BMP7, SH3PXD2B, GDF3, COL1A1, CHD7, FBN1, IHH, VCAN

Genes annotated directly: involved in, IBA; IEA (11):
- ACAN (aggrecan)
- BCAN (brevican)
- BPNT2 (3'(2'), 5'-bisphosphate nucleotidase 2)
- HAPLN1 (hyaluronan and proteoglycan link protein 1)
- HAPLN2 (hyaluronan and proteoglycan link protein 2)
- HAPLN4 (hyaluronan and proteoglycan link protein 4)
- MMP14 (matrix metallopeptidase 14)
- MMP16 (matrix metallopeptidase 16)
- NCAN (neurocan)
- NOG (noggin)
- PKDCC (protein kinase domain containing, cytoplasmic)

Genes annotated directly: involved in, IBA (5):
COL18A1, COL1A2, COL27A1, PAX1, PTHLH

Further genes annotated to more specific terms (128):
- VKORC1 (vitamin K epoxide reductase complex subunit 1)
- COL5A3 (collagen type V alpha 3 chain)
- FGFR2 (fibroblast growth factor receptor 2)
- OSR1 (odd-skipped related transcription factor 1)
- CCN3 (cellular communication network factor 3)
- LRP5 (LDL receptor related protein 5)
- GJA1 (gap junction protein alpha 1)
- INPPL1 (inositol polyphosphate phosphatase like 1)
- HOXB4 (homeobox B4)
- P2RX5 (purinergic receptor P2X 5)
- DLX3 (distal-less homeobox 3)
- BMPR2 (bone morphogenetic protein receptor type 2)
- TGFBR2 (transforming growth factor beta receptor 2)
- TIFAB (TIFA inhibitor)
- RUNX3 (RUNX family transcription factor 3)
- RFLNB (refilin B)
- HOXD9 (homeobox D9)
- NFATC2 (nuclear factor of activated T cells 2)
- WNT1 (Wnt family member 1)
- COL3A1 (collagen type III alpha 1 chain)
- NPR2 (natriuretic peptide receptor 2)
- ADAMTS7 (ADAM metallopeptidase with thrombospondin type 1 motif 7)
- HOXA4 (homeobox A4)
- ATF2 (activating transcription factor 2)
- HOXD4 (homeobox D4)
- DDR2 (discoidin domain receptor tyrosine kinase 2)
- ADAMTS12 (ADAM metallopeptidase with thrombospondin type 1 motif 12)
- PCSK5 (proprotein convertase subtilisin/kexin type 5)
- LHX1 (LIM homeobox 1)
- MUSTN1 (musculoskeletal, embryonic nuclear protein 1)
- TRIP11 (thyroid hormone receptor interactor 11)
- HAND2 (heart and neural crest derivatives expressed 2)
- EIF4A3 (eukaryotic translation initiation factor 4A3)
- HOXA3 (homeobox A3)
- NEUROG1 (neurogenin 1)
- NIPBL (NIPBL cohesin loading factor)
- TGFB1 (transforming growth factor beta 1)
- DYNC2I1 (dynein 2 intermediate chain 1)
- BGLAP (bone gamma-carboxyglutamate protein)
- SLC26A2 (solute carrier family 26 member 2)
- EPYC (epiphycan)
- TBX4 (T-box transcription factor 4)
- GATA3 (GATA binding protein 3)
- LTF (lactotransferrin)
- OPTC (opticin)
- MTHFD1L (methylenetetrahydrofolate dehydrogenase (NADP+ dependent) 1 like)
- COL28A1 (collagen type XXVIII alpha 1 chain)
- RUNX1 (RUNX family transcription factor 1)
- COL5A1 (collagen type V alpha 1 chain)
- TRPV4 (transient receptor potential cation channel subfamily V member 4)
- DLX4 (distal-less homeobox 4)
- OGN (osteoglycin)
- FGFR3 (fibroblast growth factor receptor 3)
- CREB3L2 (cAMP responsive element binding protein 3 like 2)
- HOXB3 (homeobox B3)
- LRRC17 (leucine rich repeat containing 17)
- SFRP4 (secreted frizzled related protein 4)
- STC1 (stanniocalcin 1)
- SEMA4D (semaphorin 4D)
- BMP4 (bone morphogenetic protein 4)
- WNT5A (Wnt family member 5A)
- UCMA (upper zone of growth plate and cartilage matrix associated)
- HOXA9 (homeobox A9)
- WNT5B (Wnt family member 5B)
- FBN2 (fibrillin 2)
- ITGB8 (integrin subunit beta 8)
- MBTPS2 (membrane bound transcription factor peptidase, site 2)
- CER1 (cerberus 1, DAN family BMP antagonist)
- ALX1 (ALX homeobox 1)
- MYOC (myocilin)
- RPL13 (ribosomal protein L13)
- IFITM5 (interferon induced transmembrane protein 5)
- ZBTB16 (zinc finger and BTB domain containing 16)
- GDF5 (growth differentiation factor 5)
- ANKRD11 (ankyrin repeat domain containing 11)
- SULF1 (sulfatase 1)
- WNT11 (Wnt family member 11)
- COL13A1 (collagen type XIII alpha 1 chain)
- HOXC5 (homeobox C5)
- BMPR1A (bone morphogenetic protein receptor type 1A)
- MMP13 (matrix metallopeptidase 13)
- RFLNA (refilin A)
- FGF4 (fibroblast growth factor 4)
- A0A8I3NZU7
- CCDC154 (coiled-coil domain containing 154)
- OSTN (osteocrin)
- HHIP (hedgehog interacting protein)
- HOXD3 (homeobox D3)
- ACTN3 (actinin alpha 3)
- P3H1 (prolyl 3-hydroxylase 1)
- CYP26B1 (cytochrome P450 family 26 subfamily B member 1)
- DLX5 (distal-less homeobox 5)
- ATP6AP1 (ATPase H+ transporting accessory protein 1)
- EVC (EvC ciliary complex subunit 1)
- NPPC (natriuretic peptide C)
- NFIB (nuclear factor I B)
- MAP2K6 (mitogen-activated protein kinase kinase 6)
- HOXA1 (homeobox A1)
- SOX11 (SRY-box transcription factor 11)
- DSCAML1 (DS cell adhesion molecule like 1)
- LEPR (leptin receptor)
- RUNX2 (RUNX family transcription factor 2)
- HOXB9 (homeobox B9)
- RAB33B (RAB33B, member RAS oncogene family)
- WNT2B (Wnt family member 2B)
- DLX2 (distal-less homeobox 2)
- PTPRC (protein tyrosine phosphatase receptor type C)
- HOXC4 (homeobox C4)
- XYLT1 (xylosyltransferase 1)
- CCN4 (cellular communication network factor 4)
- HES5 (hes family bHLH transcription factor 5)
- HOXC11 (homeobox C11)
- DLX1 (distal-less homeobox 1)
- PHOSPHO1 (phosphoethanolamine/phosphocholine phosphatase 1)
- PDGFRA (platelet derived growth factor receptor alpha)
- LEP (leptin)
- DDRGK1 (DDRGK domain containing 1)
- SULF2 (sulfatase 2)
- EDNRA (endothelin receptor type A)
- PLXNB1 (plexin B1)
- TMEM119 (transmembrane protein 119)
- SNORC (secondary ossification center associated regulator of chondrocyte maturation)
- HOXA2 (homeobox A2)
- RYR1 (ryanodine receptor 1)
- CTNNB1 (catenin beta 1)
- TWIST1 (twist family bHLH transcription factor 1)
- DLX6 (distal-less homeobox 6)
- OTOR (otoraplin)

Identifier: GO:0001501
Synonyms: skeletal development
Parent terms: is a system development; is a animal gross anatomical part developmental process
Child terms with annotated genes: skeletal system morphogenesis (65); embryonic skeletal system development (45); cartilage development (43); bone development (56)
